Organism: Homo sapiens
Source: miEAA, GO Annotations indirect mature

microRNAs (121):
- hsa-miR-122-5p
- hsa-miR-1225-3p
- hsa-miR-1233-3p
- hsa-miR-1247-3p
- hsa-miR-1267
- hsa-miR-1285-5p
- hsa-miR-1296-5p
- hsa-miR-1297
- hsa-miR-1304-3p
- hsa-miR-143-5p
- hsa-miR-144-3p
- hsa-miR-148b-5p
- hsa-miR-155-5p
- hsa-miR-16-1-3p
- hsa-miR-1827
- hsa-miR-192-5p
- hsa-miR-193b-3p
- hsa-miR-1976
- hsa-miR-203a-3p
- hsa-miR-20a-3p
- hsa-miR-215-5p
- hsa-miR-216a-5p
- hsa-miR-24-3p
- hsa-miR-2467-3p
- hsa-miR-26a-5p
- hsa-miR-26b-5p
- hsa-miR-2909
- hsa-miR-3120-5p
- hsa-miR-3135b
- hsa-miR-3136-5p
- hsa-miR-3160-3p
- hsa-miR-34b-3p
- hsa-miR-3606-3p
- hsa-miR-3613-3p
- hsa-miR-3614-5p
- hsa-miR-3652
- hsa-miR-3658
- hsa-miR-3664-3p
- hsa-miR-3664-5p
- hsa-miR-367-5p
- hsa-miR-3677-5p
- hsa-miR-371b-5p
- hsa-miR-373-5p
- hsa-miR-374a-5p
- hsa-miR-377-5p
- hsa-miR-4257
- hsa-miR-4266
- hsa-miR-4277
- hsa-miR-4279
- hsa-miR-4284
- hsa-miR-4423-5p
- hsa-miR-4430
- hsa-miR-4439
- hsa-miR-4453
- hsa-miR-4460
- hsa-miR-4465
- hsa-miR-4487
- hsa-miR-4512
- hsa-miR-4538
- hsa-miR-455-3p
- hsa-miR-4639-3p
- hsa-miR-4683
- hsa-miR-4695-5p
- hsa-miR-4711-3p
- hsa-miR-4722-3p
- hsa-miR-4722-5p
- hsa-miR-4727-3p
- hsa-miR-4762-5p
- hsa-miR-4768-3p
- hsa-miR-4779
- hsa-miR-504-3p
- hsa-miR-510-5p
- hsa-miR-512-5p
- hsa-miR-513a-3p
- hsa-miR-513c-3p
- hsa-miR-5186
- hsa-miR-544a
- hsa-miR-5579-3p
- hsa-miR-558
- hsa-miR-5680
- hsa-miR-5693
- hsa-miR-5698
- hsa-miR-574-5p
- hsa-miR-584-3p
- hsa-miR-6086
- hsa-miR-616-5p
- hsa-miR-6499-3p
- hsa-miR-6499-5p
- hsa-miR-6500-3p
- hsa-miR-6501-5p
- hsa-miR-6513-3p
- hsa-miR-6516-5p
- hsa-miR-665
- hsa-miR-6727-3p
- hsa-miR-6747-3p
- hsa-miR-6750-3p
- hsa-miR-6781-5p
- hsa-miR-6791-3p
- hsa-miR-6794-3p
- hsa-miR-6807-5p
- hsa-miR-6808-5p
- hsa-miR-6828-5p
- hsa-miR-6829-3p
- hsa-miR-6840-3p
- hsa-miR-6867-5p
- hsa-miR-6874-3p
- hsa-miR-6888-3p
- hsa-miR-6888-5p
- hsa-miR-6893-5p
- hsa-miR-6894-5p
- hsa-miR-6895-5p
- hsa-miR-7160-3p
- hsa-miR-744-3p
- hsa-miR-7856-5p
- hsa-miR-8062
- hsa-miR-888-5p
- hsa-miR-892a
- hsa-miR-935
- hsa-miR-940
- hsa-miR-943
- hsa-miR-99a-5p

microRNA set: mismatch repair involved in maintenance of fidelity involved in DNA-dependent DNA replication (GO:0070716)
